KDM1A (Homo sapiens): relations recorded in curated interaction databases (part 2 of 2)

KDM1A interacts with MTO1 (IntAct/BioGRID) [PMID 23455924]; MYC (IntAct/BioGRID) [PMID 23455924, 29467282, 30415952, 32296183, 36424410]; MYCBP (BioGRID) [PMID 34079125]; MYCBP2 (BioGRID) [PMID 34709266]; MYCN (BioGRID) [PMID 26062444]; MYH9 (BioGRID) [PMID 34709266]; MYLIP (IntAct/BioGRID) [PMID 23455924]; MYT1 (BioGRID) [PMID 34079125]; NAV1 (BioGRID) [PMID 34079125, 34709266]; NBPF1 (IntAct) [PMID 32296183]; NBPF15 (BioGRID) [PMID 23455924]; NBPF26 (BioGRID) [PMID 32296183]; NCAPG (BioGRID) [PMID 35831314]; NCOR1 (BioGRID) [PMID 30463901]; NDUFA10 (BioGRID) [PMID 34709266]; NDUFA8 (BioGRID) [PMID 23455924]; NDUFS1 (BioGRID) [PMID 23455924]; NDUFS7 (BioGRID) [PMID 34709266]; NECAB2 (IntAct/BioGRID) [PMID 23455924, 32296183]; NEDD8 (BioGRID) [PMID 34709266]; NEFL (BioGRID) [PMID 23455924]; NEFM (BioGRID) [PMID 34709266]; NEK1 (BioGRID) [PMID 34709266]; NEK9 (BioGRID) [PMID 34709266]; NELFCD (BioGRID) [PMID 34709266].
KDM1A interacts with NF2 (IntAct/BioGRID) [PMID 23455924, 32814053, 34079125]; NFATC2 (BioGRID) [PMID 27637333]; NFE2L2 (IntAct/BioGRID) [PMID 32296183]; NIN (BioGRID) [PMID 34079125]; NIPSNAP2 (IntAct/DIP) [PMID 26751641]; NKX2-1 (BioGRID) [PMID 28192407]; NMI (IntAct/BioGRID) [PMID 21516116, 23455924, 25416956]; NOL4 (BioGRID) [PMID 34709266]; NOSTRIN (IntAct/BioGRID) [PMID 23455924]; NOTCH1 (IntAct/BioGRID) [PMID 23022380]; NPAT (BioGRID) [PMID 34709266]; NR1H2 (IntAct/BioGRID) [PMID 23455924]; NR1H3 (IntAct/BioGRID) [PMID 23455924]; NR2C1 (BioGRID) [PMID 21670149]; NR2C2 (IntAct/BioGRID) [PMID 21670149, 23455924, 30463901]; NR2E1 (IntAct/BioGRID) [PMID 18391013, 28420882, 36321378]; NR3C1 (BioGRID) [PMID 28611094]; NRBF2 (IntAct/BioGRID) [PMID 32296183]; NSD2 (BioGRID) [PMID 18156491]; NSFL1C (BioGRID) [PMID 34079125]; NTRK1 (BioGRID) [PMID 25921289]; NUDCD3 (BioGRID) [PMID 34079125]; NUP107 (BioGRID) [PMID 34709266]; NUP214 (BioGRID) [PMID 34709266]; NUP88 (BioGRID) [PMID 34709266].
KDM1A interacts with NXF1 (BioGRID) [PMID 34709266]; OBI1 (BioGRID) [PMID 34709266]; OBSL1 (BioGRID) [PMID 24711643]; ODAD3 (IntAct/BioGRID) [PMID 23455924]; OFCC1 (IntAct/BioGRID) [PMID 23455924]; OFD1 (BioGRID) [PMID 34079125]; OGT (BioGRID) [PMID 34709266]; OIP5 (IntAct/BioGRID) [PMID 23455924, 27173435]; OPA3 (IntAct/BioGRID) [PMID 23455924]; OTUB1 (IntAct/BioGRID) [PMID 23455924]; OTUD7B (BioGRID) [PMID 34050636]; PALB2 (BioGRID) [PMID 34709266]; PBX4 (IntAct/BioGRID) [PMID 32296183]; PC (BioGRID) [PMID 34709266]; PCCA (BioGRID) [PMID 34709266]; PCCB (BioGRID) [PMID 34709266]; PCM1 (BioGRID) [PMID 34709266]; PCNT (BioGRID) [PMID 34709266]; PDCD5 (IntAct/BioGRID) [PMID 23455924]; PDE4DIP (IntAct/BioGRID) [PMID 23455924]; PELP1 (IntAct/BioGRID) [PMID 20448663]; PEX7 (IntAct/BioGRID) [PMID 23455924]; PFDN5 (IntAct/BioGRID) [PMID 32296183]; PHC2 (IntAct/BioGRID) [PMID 23455924]; PHF1 (BioGRID) [PMID 29846670].
KDM1A interacts with PHF12 (BioGRID) [PMID 34709266]; PHF13 (BioGRID) [PMID 24981860]; PHF19 (IntAct/BioGRID) [PMID 23455924]; PHF20L1 (IntAct/BioGRID) [PMID 23455924]; PHF21A (IntAct/DIP/BioGRID) [PMID 12032298, 12493763, 15325272, 16079794, 16140033, 17687328 and 4 more]; PHF21B (IntAct/BioGRID) [PMID 24981860]; PHLDB3 (IntAct/BioGRID) [PMID 27173435]; PKN1 (IntAct/DIP) [PMID 20228790]; PLCB4 (IntAct/DIP) [PMID 26751641]; PLEC (BioGRID) [PMID 34709266]; PLEKHA4 (BioGRID) [PMID 31091453]; PLEKHA5 (BioGRID) [PMID 34709266]; PLEKHG3 (IntAct/BioGRID) [PMID 32203420]; PMF1 (IntAct/BioGRID) [PMID 23455924]; PNKP (IntAct/BioGRID) [PMID 23455924]; POGZ (BioGRID) [PMID 34079125]; POLR2B (BioGRID) [PMID 17643375]; POLRMT (BioGRID) [PMID 34709266]; PPARD (IntAct/BioGRID) [PMID 23455924]; PPFIA1 (BioGRID) [PMID 34709266]; PPM1D (BioGRID) [PMID 25999347]; PPM1F (BioGRID) [PMID 34709266]; PPP1R12A (BioGRID) [PMID 21115810, 35831314]; PPP6R1 (BioGRID) [PMID 34709266]; PPP6R3 (BioGRID) [PMID 35831314].
KDM1A interacts with PRAME (BioGRID) [PMID 22912744]; PRDM1 (BioGRID) [PMID 19124609]; PRDM2 (BioGRID) [PMID 34079125]; PRDX1 (IntAct/DIP) [PMID 26751641]; PRIM2 (IntAct/BioGRID) [PMID 23455924]; PRKCB (IntAct/DIP) [PMID 20228790]; PRMT1 (BioGRID) [PMID 34619150]; PSMC1 (IntAct/BioGRID) [PMID 23455924]; PSMC3 (BioGRID) [PMID 25416956]; PSMD1 (BioGRID) [PMID 34709266]; PSMD9 (IntAct/BioGRID) [PMID 27173435]; PTEN (BioGRID) [PMID 31685992]; PTPN13 (BioGRID) [PMID 34709266]; PXN (BioGRID) [PMID 34709266]; PYCR3 (BioGRID) [PMID 34709266]; RAB3GAP2 (BioGRID) [PMID 34709266]; RABEP1 (BioGRID) [PMID 34709266]; RABGAP1 (BioGRID) [PMID 34709266]; RABGAP1L (IntAct/BioGRID) [PMID 27173435]; RAD50 (BioGRID) [PMID 34709266]; RAD51 (BioGRID) [PMID 34709266]; RAF1 (BioGRID) [PMID 34709266]; RAI14 (BioGRID) [PMID 34709266]; RAN (BioGRID) [PMID 35831314]; RANBP2 (BioGRID) [PMID 34709266].
KDM1A interacts with RANBP9 (BioGRID) [PMID 34383978]; RAPGEF6 (BioGRID) [PMID 34709266]; RAPH1 (BioGRID) [PMID 34709266]; RASSF1 (IntAct/BioGRID) [PMID 23455924]; RASSF2 (IntAct/BioGRID) [PMID 23455924]; RASSF3 (IntAct/BioGRID) [PMID 32296183]; RASSF8 (IntAct/BioGRID) [PMID 23455924]; RB1 (DIP/BioGRID) [PMID 18216119, 19497860]; RB1CC1 (BioGRID) [PMID 34709266]; RBBP4 (IntAct/BioGRID/HPRD) [PMID 12493763, 19703393, 21670149, 21937684, 35831314]; RBBP5 (BioGRID) [PMID 35831314]; RBBP7 (IntAct/DIP/BioGRID/HPRD) [PMID 12493763, 19497860, 19703393, 21937684, 35831314]; RBBP8 (BioGRID) [PMID 34709266]; RBM11 (BioGRID) [PMID 34709266]; RBM15 (BioGRID) [PMID 34709266]; RBM20 (BioGRID) [PMID 34709266]; RBM39 (BioGRID) [PMID 28302793]; RBPJ (IntAct/BioGRID) [PMID 23022380, 25609649, 36129980]; RCOR1 (BIND/IntAct/DIP/BioGRID/HPRD) [PMID 11102443, 11171972, 12032298, 12493763, 16079794, 16140033 and 31 more]; RCOR2 (IntAct/BioGRID) [PMID 24726434, 28420882, 34079125, 34709266]; RCOR3 (IntAct/BioGRID) [PMID 21258344, 23455924, 24981860, 26344197, 32296183, 34079125 and 2 more]; RECQL4 (BioGRID) [PMID 29229926]; RESF1 (BioGRID) [PMID 34709266]; RET (BioGRID) [PMID 34709266]; RIGI (BioGRID) [PMID 34529741].
KDM1A interacts with RIOK1 (BioGRID) [PMID 29384474]; RLF (BioGRID) [PMID 34709266]; RMND5A (BioGRID) [PMID 29911972]; RNF10 (IntAct/BioGRID) [PMID 23455924]; RNF113A (BioGRID) [PMID 35819319]; RNF135 (BioGRID) [PMID 34529741]; RNF168 (BioGRID) [PMID 24217620, 25999347]; RNF2 (BioGRID) [PMID 24457600]; RNF40 (BioGRID) [PMID 34709266]; RPA1 (BioGRID) [PMID 24332808]; RPA2 (BioGRID) [PMID 24332808]; RPA3 (BioGRID) [PMID 24332808]; RPAP3 (BioGRID) [PMID 34079125, 34709266]; RPGRIP1L (IntAct/BioGRID) [PMID 26638075]; RPL38 (BioGRID) [PMID 34709266]; RPRD1A (IntAct/BioGRID) [PMID 23455924, 27173435, 32296183]; RREB1 (IntAct/BioGRID) [PMID 16140033, 23752268, 34079125, 34709266, 35831314]; RUFY1 (BioGRID) [PMID 34709266]; RUNX1 (DIP) [PMID 19497860]; RUVBL2 (BioGRID) [PMID 35831314]; S100A8 (BioGRID) [PMID 24981860]; S100PBP (BioGRID) [PMID 34709266]; SALL2 (BioGRID) [PMID 34709266]; SAMD1 (BioGRID) [PMID 24981860, 34709266]; SAMD3 (IntAct/BioGRID) [PMID 23455924].
KDM1A interacts with SAP18 (BioGRID) [PMID 35831314]; SAP30 (BioGRID) [PMID 35831314]; SATB1 (BioGRID) [PMID 34709266]; SATB2 (BioGRID) [PMID 34709266]; SCLT1 (IntAct/BioGRID) [PMID 26638075]; SEC16A (BioGRID) [PMID 34709266]; SEC23IP (BioGRID) [PMID 34709266]; SEPTIN6 (IntAct/BioGRID) [PMID 23455924]; SERGEF (IntAct/BioGRID) [PMID 23455924]; SETDB1 (IntAct/BioGRID/HPRD) [PMID 16169070]; SF3A3 (BioGRID) [PMID 35831314]; SF3B2 (IntAct/BioGRID) [PMID 23455924]; SFMBT1 (IntAct/BioGRID) [PMID 24981860, 27705803, 34079125, 34709266]; SFMBT2 (IntAct) [PMID 24981860]; SFPQ (IntAct/DIP) [PMID 26751641]; SH3D19 (BioGRID) [PMID 34079125]; SH3GLB2 (IntAct/BioGRID) [PMID 23455924]; SHC1 (IntAct/BioGRID) [PMID 31980649]; SHTN1 (BioGRID) [PMID 34709266]; SIN3A (BioGRID/HPRD) [PMID 11171972, 12493763, 35831314]; SIN3B (BioGRID) [PMID 34709266]; SIRT6 (BioGRID) [PMID 34244565]; SIRT7 (BioGRID) [PMID 22586326]; SKA3 (BioGRID) [PMID 34709266]; SLC16A1 (BioGRID) [PMID 34709266].
KDM1A interacts with SLC25A20 (BioGRID) [PMID 23178685]; SLC4A1AP (BioGRID) [PMID 22939629]; SLU7 (IntAct/BioGRID) [PMID 23455924]; SMAD4 (BioGRID) [PMID 25639869]; SMAD9 (IntAct/BioGRID) [PMID 23455924]; SMARCA2 (BioGRID) [PMID 35831314]; SMARCA4 (IntAct) [PMID 28420882]; SMARCA5 (BioGRID) [PMID 35831314]; SMARCAD1 (BioGRID) [PMID 21549307]; SMARCB1 (BioGRID) [PMID 35831314]; SMARCC1 (IntAct/BioGRID) [PMID 22939629, 26344197, 28420882, 35831314]; SMARCC2 (BioGRID) [PMID 35831314]; SMARCD1 (IntAct/BioGRID) [PMID 23455924]; SMC2 (IntAct/DIP) [PMID 26751641]; SMG7 (BioGRID) [PMID 29395067]; SMN1 (IntAct/BioGRID) [PMID 23455924]; SMN2 (IntAct/BioGRID) [PMID 23455924]; SNAI1 (IntAct/DIP/BioGRID) [PMID 20389281, 20562920, 21300290, 23011797, 25639869, 26186194 and 1 more]; SNAI2 (BioGRID) [PMID 23011797]; SNF8 (IntAct/BioGRID) [PMID 23455924]; SNRNP35 (HPRD) [PMID 12493763]; SNW1 (IntAct) [PMID 20467437]; SNX15 (IntAct/BioGRID) [PMID 23455924]; SOCS6 (IntAct/BioGRID) [PMID 23455924, 28883622]; SOX2 (BioGRID) [PMID 28794006, 30442713].
KDM1A interacts with SOX6 (IntAct/BioGRID) [PMID 35140242]; SOX8 (BioGRID) [PMID 34709266]; SP7 (IntAct/BioGRID) [PMID 35140242]; SPAG5 (BioGRID) [PMID 34709266]; SPATA22 (IntAct/BioGRID) [PMID 23455924]; SPATA24 (IntAct/BioGRID) [PMID 23455924]; SPDL1 (BioGRID) [PMID 34709266]; SPICE1 (IntAct/BioGRID) [PMID 23455924, 32296183, 34079125]; SPRY2 (IntAct/BioGRID) [PMID 23455924]; SPSB1 (IntAct/BioGRID) [PMID 23455924]; SPZ1 (IntAct/BioGRID) [PMID 23455924]; SQSTM1 (BioGRID) [PMID 34050636, 34709266]; SRGAP3 (IntAct/BioGRID) [PMID 23455924]; SRSF3 (IntAct/DIP) [PMID 26751641]; SSBP2 (DIP) [PMID 19497860]; SSBP3 (DIP) [PMID 19497860]; SSX2IP (IntAct/BioGRID) [PMID 23455924]; STAT3 (IntAct/DIP/BioGRID) [PMID 21098664]; STIP1 (BioGRID) [PMID 33239621, 34079125]; STX11 (IntAct/BioGRID) [PMID 23455924]; STX19 (IntAct/BioGRID) [PMID 23455924]; SUMO2 (BioGRID) [PMID 19394292]; SUV39H1 (IntAct/BioGRID) [PMID 23455924]; SYMPK (BioGRID) [PMID 35831314]; SYNJ1 (BioGRID) [PMID 34709266].
KDM1A interacts with TACC1 (IntAct/BioGRID) [PMID 23455924]; TACC3 (BioGRID) [PMID 34709266]; TADA2A (BioGRID) [PMID 34709266]; TADA3 (IntAct/BioGRID) [PMID 23455924]; TAF1 (BioGRID) [PMID 34709266]; TAF6 (BioGRID) [PMID 35831314]; TAL1 (IntAct/DIP/BioGRID) [PMID 19497860]; TANGO6 (BioGRID) [PMID 34709266]; TASOR (BioGRID) [PMID 34709266]; TBC1D15 (BioGRID) [PMID 34709266]; TBC1D4 (BioGRID) [PMID 34709266]; TBK1 (BioGRID) [PMID 34709266]; TBL1X (BioGRID) [PMID 34709266]; TBL1XR1 (IntAct/BioGRID) [PMID 21258344]; TBX5 (BioGRID) [PMID 35182466]; TBXT (IntAct/BioGRID) [PMID 35140242]; TCF12 (DIP) [PMID 19497860]; TCF3 (DIP/BioGRID) [PMID 19497860, 22354994]; TCF4 (BioGRID) [PMID 25609649]; TCTE1 (IntAct) [PMID 26638075]; TDO2 (IntAct/BioGRID) [PMID 23455924]; TEDC2 (IntAct/BioGRID) [PMID 23455924]; TERF1 (IntAct/BioGRID) [PMID 23455924]; TERF2IP (BioGRID) [PMID 34079125]; TET1 (BioGRID) [PMID 34709266].
KDM1A interacts with TEX35 (IntAct/BioGRID) [PMID 23455924]; TEX9 (IntAct/BioGRID) [PMID 23455924, 32296183, 34079125]; TFIP11 (IntAct/BioGRID) [PMID 32296183]; TIMM50 (BioGRID) [PMID 22939629]; TIPARP (BioGRID) [PMID 35439318]; TLE5 (IntAct/BioGRID) [PMID 32296183]; TLR9 (BioGRID) [PMID 30277474]; TMEM266 (IntAct/BioGRID) [PMID 28514442, 32296183, 33961781]; TMF1 (BioGRID) [PMID 34709266]; TNFAIP1 (IntAct/BioGRID) [PMID 23455924]; TNIP1 (BioGRID) [PMID 34709266]; TNKS1BP1 (BioGRID) [PMID 34709266]; TNNT2 (IntAct/BioGRID) [PMID 23455924, 32296183]; TNPO2 (BioGRID) [PMID 35831314]; TNRC6A (BioGRID) [PMID 34079125, 34709266]; TNRC6B (BioGRID) [PMID 34709266]; TP53 (IntAct/DIP/BioGRID) [PMID 17805299, 18573881, 22653443, 32807901]; TP53BP1 (BioGRID) [PMID 25999347]; TP53BP2 (BioGRID) [PMID 32296183, 34709266]; TP73 (BioGRID) [PMID 18573881]; TPGS1 (BioGRID) [PMID 34709266]; TPM3 (BioGRID) [PMID 33961781]; TPR (BioGRID) [PMID 34709266]; TRAF4 (IntAct/BioGRID) [PMID 23455924, 32296183]; TRIM25 (BioGRID) [PMID 34529741].
KDM1A interacts with TRIM28 (BioGRID) [PMID 21670149, 29955894, 32068487]; TRIM39 (IntAct/BioGRID) [PMID 21516116, 23455924, 25416956]; TRIM4 (BioGRID) [PMID 34529741]; TRIM54 (BioGRID) [PMID 25416956]; TRIM67 (BioGRID) [PMID 36215168]; TRPS1 (BioGRID) [PMID 34709266]; TSACC (IntAct/BioGRID) [PMID 23455924]; TSC1 (IntAct/BioGRID) [PMID 23455924]; TSHZ3 (BioGRID) [PMID 34709266]; TTC1 (BioGRID) [PMID 34079125]; TTC23 (IntAct/BioGRID) [PMID 32296183]; TTC27 (BioGRID) [PMID 34709266]; TTC28 (BioGRID) [PMID 34709266]; TTC33 (IntAct/BioGRID) [PMID 23455924]; TUFT1 (IntAct/BioGRID) [PMID 27173435]; TXNIP (BioGRID) [PMID 29378950]; TXNL1 (BioGRID) [PMID 34079125, 34709266]; UBA3 (IntAct/BioGRID) [PMID 23455924]; UBASH3B (IntAct/BioGRID) [PMID 32296183]; UBB (BioGRID) [PMID 34079125]; UBE2I (BioGRID) [PMID 15561718]; UBE3C (BioGRID) [PMID 22939629]; UBR4 (BioGRID) [PMID 34709266]; UBR5 (BioGRID) [PMID 34709266]; UCHL5 (IntAct/BioGRID) [PMID 23455924].
KDM1A interacts with UHRF1 (BioGRID) [PMID 30357346]; UNC119 (IntAct/BioGRID/HPRD) [PMID 16169070]; UNC45A (BioGRID) [PMID 34709266]; UNK (BioGRID) [PMID 25737280]; UNKL (IntAct/BioGRID) [PMID 23455924]; USO1 (BioGRID) [PMID 34709266]; USP15 (BioGRID) [PMID 35831314]; USP22 (BioGRID) [PMID 27501329, 31833203, 33475455]; USP24 (BioGRID) [PMID 34709266]; USP28 (BioGRID) [PMID 24075993, 31833203]; USP34 (BioGRID) [PMID 34709266]; USP38 (BioGRID) [PMID 30497519]; USP7 (BioGRID) [PMID 27632941, 31130994, 31833203, 32453339]; USP9X (BioGRID) [PMID 31833203]; UTRN (BioGRID) [PMID 34709266]; VARS1 (BioGRID) [PMID 35831314]; VCPIP1 (BioGRID) [PMID 34709266]; VIRMA (BioGRID) [PMID 29507755]; VPS11 (IntAct/BioGRID) [PMID 23455924]; VPS37A (IntAct/BioGRID) [PMID 23455924]; VPS37B (IntAct/BioGRID) [PMID 32296183]; VPS4B (BioGRID) [PMID 34709266]; VPS50 (IntAct/BioGRID) [PMID 27173435]; VPS53 (IntAct/BioGRID) [PMID 27173435]; WASHC3 (IntAct/BioGRID) [PMID 25416956, 32296183].
KDM1A interacts with WDCP (BioGRID) [PMID 34709266]; WDR26 (BioGRID) [PMID 34709266]; WDR5 (BioGRID) [PMID 35831314]; WDR6 (BioGRID) [PMID 34709266]; WDR62 (BioGRID) [PMID 34709266]; WDR76 (BioGRID) [PMID 31353912]; WDR83 (IntAct/BioGRID) [PMID 23455924]; WWOX (BioGRID) [PMID 34709266]; XRN1 (BioGRID) [PMID 34709266]; XRN2 (IntAct/DIP) [PMID 26751641]; YEATS2 (BioGRID) [PMID 34709266]; YEATS4 (IntAct/BioGRID) [PMID 22068108, 27173435]; ZBED1 (IntAct/BioGRID) [PMID 21516116, 32296183]; ZBP1 (BioGRID) [PMID 21903422]; ZBTB1 (BioGRID) [PMID 34709266]; ZBTB18 (BioGRID) [PMID 36414381]; ZBTB21 (BioGRID) [PMID 34709266]; ZBTB24 (IntAct/BioGRID) [PMID 23455924]; ZBTB33 (BioGRID) [PMID 34709266]; ZBTB39 (IntAct/BioGRID) [PMID 32296183]; ZCCHC17 (IntAct/BioGRID) [PMID 23455924]; ZCCHC8 (BioGRID) [PMID 34709266]; ZDBF2 (BioGRID) [PMID 34709266]; ZEB1 (BioGRID) [PMID 34462429]; ZEB2 (BioGRID) [PMID 34709266].
KDM1A interacts with ZFHX4 (BioGRID) [PMID 34709266]; ZFP28 (IntAct/BioGRID) [PMID 23455924]; ZFYVE16 (BioGRID) [PMID 34709266]; ZGRF1 (BioGRID) [PMID 34709266]; ZMIZ1 (BioGRID) [PMID 34709266]; ZMYM2 (BioGRID/HPRD) [PMID 12493763, 16079794, 16140033, 18806873, 32891193, 33961781 and 3 more]; ZMYM3 (BioGRID/HPRD) [PMID 12493763, 16079794, 28242625, 34079125, 34709266, 35831314]; ZMYM4 (IntAct/BioGRID) [PMID 27705803]; ZMYND8 (BioGRID) [PMID 25593309, 31753913]; ZNF217 (IntAct/BioGRID) [PMID 12493763, 16079794, 16140033, 17967884, 18625718, 19242095 and 5 more]; ZNF280A (IntAct/BioGRID) [PMID 23455924]; ZNF280C (BioGRID) [PMID 34079125]; ZNF280D (BioGRID) [PMID 34079125]; ZNF318 (BioGRID) [PMID 34709266]; ZNF333 (IntAct/BioGRID) [PMID 23455924]; ZNF436 (IntAct/BioGRID) [PMID 23455924]; ZNF451 (IntAct/BioGRID) [PMID 23455924]; ZNF480 (IntAct/BioGRID) [PMID 23455924]; ZNF507 (BioGRID) [PMID 34709266]; ZNF516 (IntAct/BioGRID) [PMID 16079794, 28947780, 34079125, 34709266]; ZNF581 (IntAct/BioGRID) [PMID 23455924]; ZNF592 (BioGRID) [PMID 34709266]; ZNF598 (BioGRID) [PMID 28685749]; ZNF641 (IntAct/BioGRID) [PMID 23455924]; ZNF71 (IntAct/BioGRID) [PMID 23455924].
KDM1A interacts with ZNF750 (BioGRID) [PMID 25228645]; ZNF8 (BioGRID) [PMID 34709266]; ZNF829 (IntAct/BioGRID) [PMID 23455924]; ZRANB1 (BioGRID) [PMID 35944360]; ZSCAN5A (IntAct/BioGRID) [PMID 28514442, 33961781]; ZZZ3 (BioGRID) [PMID 34709266].
KDM1A is in a complex with AR (CORUM) [PMID 16079795]; BRCA2 (CORUM) [PMID 11207365]; CBX4 (CORUM) [PMID 12700765]; CDYL (CORUM) [PMID 12700765]; CHD3 (CORUM) [PMID 9804427, 11102443, 12453419, 12493763]; CHD4 (CORUM) [PMID 9804427, 12493763]; CPSF2 (CORUM) [PMID 12453419]; CTBP1 (CORUM) [PMID 12700765, 16140033]; CTBP2 (CORUM) [PMID 12700765]; EFTUD2 (CORUM) [PMID 12453419]; EHMT1 (CORUM) [PMID 12700765]; EHMT2 (CORUM) [PMID 12700765]; GSE1 (CORUM) [PMID 12493763, 16079794]; GTF2I (CORUM) [PMID 12493763]; HDAC1 (CORUM) [PMID 9804427, 11102443, 11171972, 11207365, 12032298, 12453419 and 4 more]; HDAC2 (CORUM) [PMID 9804427, 11171972, 11207365, 12032298, 12453419, 12493763 and 2 more]; HMG20A (CORUM) [PMID 16140033]; HMG20B (CORUM) [PMID 11171972, 11207365, 12032298, 12493763, 16079794, 16140033]; HSPA1A (CORUM) [PMID 16140033]; HSPA1B (CORUM) [PMID 16140033]; KMT2A (CORUM) [PMID 12453419]; LCOR (CORUM) [PMID 12700765]; MBD2 (CORUM) [PMID 11102443]; MBD3 (CORUM) [PMID 11102443, 12453419]; MTA1 (CORUM) [PMID 9804427, 12493763].
KDM1A is in a complex with MTA2 (CORUM) [PMID 11102443, 12453419, 12493763]; PHF21A (CORUM) [PMID 11171972, 11207365, 12032298, 12493763, 16079794, 16140033]; PHF21B (CORUM) [PMID 16140033]; RAN (CORUM) [PMID 12453419]; RBBP4 (CORUM) [PMID 9804427, 11102443, 12453419, 12493763]; RBBP5 (CORUM) [PMID 12453419]; RBBP7 (CORUM) [PMID 11102443, 12453419, 12493763]; RCOR1 (CORUM) [PMID 11102443, 11171972, 11207365, 12032298, 12493763, 12700765 and 3 more]; RCOR3 (CORUM) [PMID 12700765, 16140033]; RREB1 (CORUM) [PMID 12700765, 16140033]; SAP18 (CORUM) [PMID 12453419]; SAP30 (CORUM) [PMID 12453419]; SIN3A (CORUM) [PMID 12453419, 12493763]; SMARCA2 (CORUM) [PMID 12453419]; SMARCA5 (CORUM) [PMID 12453419]; SMARCB1 (CORUM) [PMID 12453419]; SMARCC1 (CORUM) [PMID 12453419]; SMARCC2 (CORUM) [PMID 12453419]; SYMPK (CORUM) [PMID 12453419]; TAF1 (CORUM) [PMID 12453419]; TAF12 (CORUM) [PMID 12453419]; TAF6 (CORUM) [PMID 12453419]; TAF9 (CORUM) [PMID 12453419]; TBP (CORUM) [PMID 12453419]; WDR5 (CORUM) [PMID 12453419].
KDM1A is in a complex with ZEB1 (CORUM) [PMID 12700765]; ZEB2 (CORUM) [PMID 12700765, 28069602]; ZMYM2 (CORUM) [PMID 12493763, 16079794, 16140033]; ZMYM3 (CORUM) [PMID 12493763]; ZNF217 (CORUM) [PMID 11171972, 12493763, 12700765, 16079794, 16140033]; ZNF516 (CORUM) [PMID 12700765, 16079794].